BLOC1S1 (Homo sapiens): relations recorded in curated interaction databases

BLOC1S1 interacts with APP (BioGRID) [PMID 21832049]; ATP5F1A (IntAct) [PMID 22309213]; BCAS4 (IntAct/BioGRID) [PMID 26186194, 28514442, 33961781]; BLOC1S2 (BIND/IntAct/BioGRID/HPRD) [PMID 15102850, 22203680, 33961781]; BLOC1S3 (IntAct/BioGRID/HPRD) [PMID 15102850, 22203680, 33961781]; BLOC1S4 (IntAct/BioGRID/HPRD) [PMID 15102850, 22203680, 33961781]; BLOC1S5 (IntAct/BioGRID/HPRD) [PMID 15102850, 22203680, 33961781]; BLOC1S6 (BIND/IntAct/BioGRID/HPRD) [PMID 15102850, 22203680, 25416956, 32296183, 33961781]; BORCS5 (BioGRID) [PMID 33961781]; BORCS6 (IntAct/BioGRID) [PMID 26186194, 28514442, 33961781]; BORCS7 (BioGRID) [PMID 33961781]; BORCS8 (BioGRID) [PMID 33961781]; BRK1 (BioGRID) [PMID 33961781]; CLTC (BioGRID) [PMID 26344197]; DCTN2 (IntAct/BioGRID) [PMID 32296183]; DTNBP1 (IntAct/BioGRID/HPRD) [PMID 15102850, 22203680, 26186194, 28514442, 33961781]; E2F1 (BIND) [PMID 12808131]; ESR1 (BIND/BioGRID) [PMID 12639951]; FAM9B (BioGRID) [PMID 33961781]; FAM9C (BioGRID) [PMID 33961781]; FBXO44 (IntAct/BioGRID) [PMID 32296183]; FGG (BioGRID) [PMID 33961781]; FZR1 (BioGRID) [PMID 33306668]; HDAC2 (BioGRID) [PMID 12639951]; HGS (IntAct/BioGRID) [PMID 32296183].
BLOC1S1 interacts with HNF4A (BIND) [PMID 14988562]; IFITM1 (BioGRID) [PMID 34709727]; IKBIP (IntAct/BioGRID) [PMID 28514442]; KRT27 (BioGRID) [PMID 33961781]; KXD1 (BioGRID) [PMID 33961781]; LAMTOR1 (BioGRID) [PMID 33961781]; LAMTOR2 (BioGRID) [PMID 35271311]; LAMTOR4 (BioGRID) [PMID 33961781]; LAMTOR5 (BioGRID) [PMID 33961781]; MAGEB4 (IntAct/BioGRID) [PMID 32296183]; MAX (HPRD) [PMID 10611234]; MTA1 (BIND/BioGRID/HPRD) [PMID 12639951]; MYC (HPRD) [PMID 10611234]; MYPOP (BioGRID) [PMID 33961781]; NDUFA9 (IntAct) [PMID 22309213]; NOTCH1 (HPRD) [PMID 10747963]; PBX2 (BIND/IntAct/HPRD) [PMID 14667819]; PELP1 (BioGRID) [PMID 12639951]; PTN (IntAct/BioGRID/HPRD) [PMID 16169070]; PTP4A2 (BioGRID) [PMID 36300783]; RAB7A (BioGRID) [PMID 34432599]; SCLT1 (IntAct/BioGRID) [PMID 26638075]; SNAPC5 (IntAct/BioGRID) [PMID 32296183]; SNAPIN (BIND/IntAct/BioGRID/HPRD) [PMID 15102850, 22203680, 32296183, 33961781]; TEX35 (IntAct/BioGRID) [PMID 26186194, 28514442, 33961781].
BLOC1S1 interacts with TNFRSF8 (IntAct/BioGRID) [PMID 28514442, 33961781]; USHBP1 (IntAct/BioGRID) [PMID 32296183]; WASHC3 (IntAct/BioGRID) [PMID 28514442, 33961781]; WHAMMP3 (BioGRID) [PMID 33961781].
BLOC1S1 is in a complex with AP3B1 (CORUM) [PMID 16837549]; AP3B2 (CORUM) [PMID 16837549]; AP3D1 (CORUM) [PMID 16837549]; AP3M1 (CORUM) [PMID 16837549]; AP3M2 (CORUM) [PMID 16837549]; AP3S1 (CORUM) [PMID 16837549]; AP3S2 (CORUM) [PMID 16837549]; BLOC1S2 (IntAct/CORUM) [PMID 14681455, 15102850, 16837549, 22203680, 25898167]; BLOC1S3 (IntAct/CORUM) [PMID 14681455, 15102850, 16837549, 22203680]; BLOC1S4 (IntAct/CORUM) [PMID 14681455, 15102850, 16837549, 22203680]; BLOC1S5 (IntAct/CORUM) [PMID 14681455, 15102850, 16837549, 22203680]; BLOC1S6 (IntAct/CORUM) [PMID 14681455, 15102850, 16837549, 22203680]; BORCS5 (IntAct/CORUM) [PMID 14681455, 25898167]; BORCS6 (IntAct/CORUM) [PMID 14681455, 25898167]; BORCS7 (IntAct/CORUM) [PMID 14681455, 25898167]; BORCS8 (IntAct/CORUM) [PMID 14681455, 25898167]; DTNBP1 (IntAct/CORUM) [PMID 14681455, 15102850, 16837549, 22203680]; HPS3 (CORUM) [PMID 16837549]; HPS5 (CORUM) [PMID 16837549]; HPS6 (CORUM) [PMID 16837549]; KXD1 (IntAct/CORUM) [PMID 14681455, 25898167]; SNAPIN (IntAct/CORUM) [PMID 14681455, 15102850, 16837549, 22203680, 25898167].